Organism: Arabidopsis thaliana
Source: miEAA, miRBase Seed family mature

microRNAs (1):
- ath-miR823

microRNA set: GGGUGGU
